Organism: Escherichia coli K-12
Source: Gene Ontology annotations
Aspect: molecular function
Evidence codes: EXP inferred from experiment; IBA biological aspect of ancestor; IDA direct assay; IEA electronic annotation

Genes annotated directly (2):
- agp: enables, IDA PMID:12455612; IEA
- yihX (alpha-D-glucose-1-phosphate phosphatase YihX): enables, IDA PMID:16990279; EXP PMID:25484615; IEA; IBA

GO term: glucose-1-phosphatase activity
Catalysis of the reaction: alpha-D-glucose 1-phosphate + H2O = D-glucose + phosphate.
Identifier: GO:0008877
Parent terms: is a sugar-phosphatase activity
